microRNA set: cellular modified amino acid catabolic process (GO:0042219)
Species: Homo sapiens
Database: miEAA, GO Annotations indirect mature

microRNAs (4):
hsa-miR-3907, hsa-miR-4790-3p, hsa-miR-521, hsa-miR-5191
